# Plasma Cell Undefined Human

Organism: Homo sapiens
Source: Enrichr library CellMarker 2024
Set type: marker genes of a cell type
Resource: http://bio-bigdata.hrbmu.edu.cn/CellMarker/

Genes (18):
CXCR4 TNFRSF17 XBP1 CD27 MZB1 CD81 IRF4 CD38 PTPRC CD9 SLAMF7 SDC1 PECAM1 CD79A CD79B MS4A1 TNFSF4 PRDM1
